Organism: Homo sapiens
Source: Gene Ontology annotations
Aspect: molecular function
Evidence codes: EXP inferred from experiment; IDA direct assay; IEA electronic annotation

Genes annotated directly (1):
- ASPA: enables, EXP PMID:12706335; EXP PMID:17027983; EXP PMID:18293939; EXP PMID:24036223; 3 more

GO term: aspartoacylase activity
Catalysis of the reaction: N-acyl-L-aspartate + H2O = a fatty acid anion + L-aspartate.
Identifier: GO:0019807
Parent terms: is a hydrolase activity, acting on carbon-nitrogen (but not peptide) bonds, in linear amides
